Relations of Homo sapiens RLIG1 in curated interaction databases, through Pathway Commons

RLIG1 interacts with BCAR1 (BioGRID) [PMID 33001583]; CFTR (IntAct) [PMID 36012204]; LRRK2 (IntAct) [PMID 31046837]; MAPK12 (BioGRID) [PMID 35831314]; NCL (IntAct/BioGRID) [PMID 30021884]; PLEKHA4 (BioGRID) [PMID 31091453]; PRKN (BioGRID) [PMID 35256949]; RNF123 (BioGRID) [PMID 29676528].